autosomal recessive limb-girdle muscular dystrophy type 2W
Danio rerio, Alliance of Genome Resources disease annotations

An autosomal recessive limb-girdle muscular dystrophy that has material basis in compound heterozygous mutation in the LIM zinc finger domain containing 2 gene (LIMS2) on chromosome 2q14.

Identifier: DOID:0110288
Synonyms: autosomal recessive muscular dystrophy with cardiomyopathy and triangular tongue; LGMD2W; limb-girdle muscular dystrophy, type 2W
Parent terms: is a autosomal recessive limb-girdle muscular dystrophy
Evidence codes: IEA electronic annotation

Associated genes (1):
- lims2 (LIM zinc finger domain containing 2): implicated via orthology, IEA based on LIMS2 (Hsa)
